Gene set: DSCAM Interactions R-HSA-376172
Species: Homo sapiens
Database: Enrichr library Reactome 2022
Set type: genes taking part in a curated pathway
Resource: https://reactome.org/download-data

Genes (11):
NTN1, MAPK8, MAPK11, DSCAML1, MAPK13, DCC, MAPK12, DSCAM, PKN1, MAPK14, RNASE1
